# neuron projection extension

Organism: Canis lupus familiaris
Source: Gene Ontology annotations
Aspect: biological process
Evidence codes: IBA biological aspect of ancestor; IEA electronic annotation; ISS sequence or structural similarity

Long distance growth of a single neuron projection involved in cellular development. A neuron projection is a prolongation or process extending from a nerve cell, e.g. an axon or dendrite.

Genes annotated directly (4):
- ALCAM (activated leukocyte cell adhesion molecule): involved in, ISS
- CTNNB1 (catenin beta 1): involved in, IEA; ISS
- NRN1 (neuritin 1): involved in, IBA; IEA
- NRN1L (neuritin 1 like): involved in, IBA; IEA

Genes annotated directly: involved in, IEA (6):
PLXNA3 FLRT1 PRICKLE1 SPAG6 FLRT3 SNX32

Further genes annotated to more specific terms (18):
A0A8I3PMX5 C9orf72 CDKL3 EDN1 EDNRA LLPH NRP2 SEMA3F SEMA5A SEMA5B SH3GL2 SLIT1 SLIT3 SSNA1 TMEM108 ULK1 ULK2 WASF1

Identifier: GO:1990138
Synonyms: neuron process extension; neuron protrusion extension; neuronal cell projection extension
Parent terms: is a developmental cell growth; is a developmental growth involved in morphogenesis; part of neuron projection morphogenesis
Child terms with annotated genes: axon extension (13); dendrite extension (6); sympathetic neuron projection extension (2)
